Organism: Homo sapiens
Source: miEAA, miRTarBase mature

microRNAs (1):
hsa-miR-218-5p

microRNA set: KLHL13
